E2F7 (E2F transcription factor 7)
Homo sapiens, ChEA3 tissue library, heart

Content: genes co-expressed with the factor in samples of this tissue

Co-expressed genes (299):
MARCHF4, TTPAL, WWP2, MICALL1, STC2, TICRR, SEC14L2, IL1A, FGF2, IGFBP1, CCK, RP11-564D11.3, MTCL1, ANXA1, FAM174C, MYO10, TVP23B, IL17RB, FBXO48, NOX5, ITGA4, POU6F2, SMG1P7, RP11-434D2.9, MUTYH,
CTD-2086L14.1, RAD51AP1P1, PPIAP7, OR2Z1, RP11-76E16.2, TATDN2P1, AFG3L2P1, TMEM156, MUC6, HPS5, CDC50B, LRRTM4, MUCL3, TM4SF4, MAP3K13, RXFP4, SMARCAL1, RP11-566K19.9, PRPH, C1QTNF7, RIPK1, RSPH6A, HSPA7, TTC23, POU2F2,
MYO1H, SLC27A2, UBXN1, CCNO, DEFA1, MICAL2, TUT1, GDF15, LURAP1L, TMEM101, RTEL1-TNFRSF6B, SLC7A11, NSD1, RP11-1212A22.4, ARHGEF18, ERLIN2, WDR3, ZNF831, SACK1F, HSPA5, MSC, TG, EFCAB12, ISCA1P4, KLHL6,
SNUPN, CNGB1, IL1B, ST8SIA5, SLFN5, MPPED2, HDHD3, AK9, GPRASP1, NGF, HOXC6, AFF3, AC004231.7, ATAD3B, CTD-2228K2.1, PRPF3, PSMD10P3, PKD1, HABP2, ARL14EPL, ARHGEF2, ABCA1, CMKLR2, NADSYN1, PRSS2,
TRIB3, FAM167A, SERPINE1, ASNSP1, PSKH1, CFAP97, MYH9, KBTBD11, ASB1, MYO16, DIP2C-AS1, ZNF366, ERN1, ERFE, FERRY3, LRRC71, DMKN, DBT, SLC7A5, TOR4A, ZNF605, C10orf90, DSC3, RAB39B, RP11-466J24.1,
FAM20A, SLC3A2, FAF1, SH3PXD2B, OR2W3, HMX3, TCEA1, FRMD6, FOXA2, SYT1, GDNF, SESN3, SGTB, C1GALT1P1, GTF2F1, AP3M1, TRAV30, ZCCHC3, UTP11, AC110926.4, NEK4, NEU3, ADPRS, TNFRSF10B, APOBR,
SASH1, ALOXE3, CACNA1I, PLCXD2, DNASE1, TGFB3, ANKRD13D, SESN2, LARP7P3, PAPPA2, AC008072.1, TRIM25, RP13-582O9.6, PRSS59P, HEBP2, ANGPTL4, CCDC144NL, SERINC2, GCKR, ICAM5, REEP1, RP11-339B21.8, AFAP1, METTL22, RP11-506B6.5,
DDIT3, RP11-185N2.1, U66059.29, PTX3, SLC9A8, SERPINA9, LAMP3, AC000095.9, CIRSR, BMP1, GOLGA6C, PRSS22, DMWD, IL24, PHLDA1, FAM24B, DKK1, OPN4, AXL, KISS1, OTUD7B, CYP24A1, DNAJC1, ZNF671, FOXL2,
PNLDC1, TTC6, SLC29A3, ADM2, PRSS3, PKHD1L1, AC098614.2, DIO2, AKIRIN2, DUT, ANKRD26P1, CFAP300, CTD-3199J23.6, FGFR2, PSMD4P1, AGBL4, ACSM2A, FAM228B, CSGALNACT2, CHIC2, GTPBP2, ACSM2B, WARS1, RAB3B, SEMA7A,
DAGLB, OLAH, FBN1, ESYT1, ADH1A, NHLH1, AHRR, ITGA2, TAP2, ALCAM, GOLGA6L4, RAB36, KRT33B, CAPN10, AGGF1P1, RTN4, PXDN, REXO1L6P, PRR15, RAG2, CCN2, XPC, DIAPH3, SERPINB8, TPBG,
CRIPTOP7, IGKV1OR1-1, RPL13AP20, HLF, HMGB1P31, SCARA3, ACER1, PDZPH1P, ATP8B1, PTPN14, THEM5, SH3RF1, CD177P1, AC004837.3, MTF1, BDNF, CA15P1, CEBPG, NRBF2, RP11-163O19.8, FYN, INTS6P1, CYP3A5, SLC6A4, STAB2,
ABCA4, MYEOV, RASA1, PPIAP25, HNRNPL, RP11-5P22.1, ZC3H13, SH3BP4, NHS, RP11-463O9.1, LRRN4CL, SPATA9, PCGF1, MAP1LC3B, RALA, RND3, MT2A, STX1A, ZFP69B, TBCK, RPL7P38, RBMXP4, NOXRED1, RGS7
